# phospholipid translocation

Organism: Escherichia coli K-12
Source: Gene Ontology annotations
Aspect: biological process
Evidence codes: IBA biological aspect of ancestor

The movement of a phospholipid molecule from one leaflet of a membrane bilayer to the opposite leaflet.

Genes annotated directly (1):
- lplT (lysophospholipid transporter): involved in, IBA

Identifier: GO:0045332
Parent terms: is a phospholipid transport; is a lipid translocation
Child terms with annotated genes: lysophospholipid translocation (1)
